Organism: Homo sapiens
Source: GenCC gene-disease validity submissions

Genes (1):
- KRT25 (keratin 25): strong (autosomal recessive, Labcorp Genetics (formerly Invitae)) PMID:17920809 PMID:26160856; moderate (autosomal recessive, G2P) PMID:33988877; limited (autosomal dominant, PanelApp Australia) PMID:28899683; strong (autosomal recessive, PanelApp Australia) PMID:26160856 PMID:26902920

Disease: wooly hair, autosomal recessive 3
Identifier: MONDO:0014765
